# Transcription: general machinery: RNA Pol II: TFIIH

Organism: Caenorhabditis elegans
Source: WormCat

Genes (8):
F53H4.6, cyh-1, gtf-2H3, gtf-2H1, cdk-7, gtf-2H5, gtf-2H4, gtf-2H2C
